# ETV2

Organism: Homo sapiens
Source: Harmonizome dataset JASPAR Predicted Human Transcription Factor Targets 2025
Set type: transcription factor
Association: target gene-transcription factor associations predicted using known transcription factor binding site motifs
Measurement: association by computational motif search

ets variant 2.  (NCBI Entrez Gene Database, 2116)

Genes (1437):
H4C15 ISY1-RAB43 H3C7 H2BC4 ISG20L2 PPAN-P2RY11 TFPI KCNG4 RSL24D1 PRDX5 ZNF646 ZNF668 PRRG2 ZFP3 AZIN2 CDC27 ZNF101 AKAP17A CCDC149 MARK2 DDX53 FKBP15 ANKRD37 LIN7C SLC39A13-AS1
SENP8 CT83 GNS TBC1D30 H2AC4 VWA2 CNBD2 SPATA17 METTL21C SHOC2 APPL2 PPIL3 EXOSC4 PHLDB3 VPS52 RPS18 BNIP2 RPL29 UTP3 GABPB1 MYBL1 SC5D RPS20 RTF2 MRPS34
SFSWAP MRPL30 ASAP1 CDK17 SLC31A1 SLC12A2 GFM1 PRR3 RAB43 PNPT1 SND1 NUBP2 ZNF557 MBD3L3 ALG10B OAZ1 PHB2 EMG1 MED14 SOCS4 METTL25B ZNF514 MNMIP1 EXOC5 USF1
TMEM230 COX10 OR2T5 XDH CBX8 CYB561A3 GBP4 KRT7 GOSR1 TUG1 MORC2 IL27 CNRIP1 ARL15 NT5E LDHD CRYGS CASP12 DDX49 ZNF625 WBP1L MASTL FRMD4A INSIG1 PYHIN1
ADSL OR11H7 GRIA4 LAX1 PTP4A1 ZNF773 GPR34 PDAP1 SENP7 XRCC4 TMEM167A TRMT112 MECP2 MUL1 UQCC4 TAF1L MPZL3 DEPDC1B MINDY3 ERBB2 FAM221A PRKAB1 FAM32A ZFP91 GOSR2
TOPBP1 AP1M1 DHX34 NSUN6 ARL5B SENP1 H2AC11 MTRF1L LINC02762 PSD4 VAMP7 EIF4A2 CCDC122 LUC7L2 TXN2 NBPF10 SDF2 DMAP1 GRPEL2 SPATA2 INO80B ZNF596 MEF2B BORCS8 BORCS8-MEF2B
COMMD4 EIF1AD UBAC1 STEAP4 PSEN1 HCAR3 SLC25A32 FBXO45 WDR53 MPLKIP SLC48A1 CELA2B EIF2A UNC45A ITGA7 PEX12 SF3A3 SMIM26 CCDC18 KRABD2 PRKD2 SRRM2 CERS1 POLR3G PTRH2
KRTAP10-11 GJD3 RPF1 SLC38A1 FANCL TTF1 PCED1A FANCM FAM163A ACTA2 DMTF1 MINDY4B CFAP61 CPAMD8 COX17 OR5V1 ZNF384 ARHGEF12 PUS10 PCBP4 SLC26A5 MKRN3 UMAD1 SEPTIN10 TRA2B
ARPC4-TTLL3 C2CD4A PPIP5K2 GIN1 H1-6 ZNF334 RNF139 DPM1 MOCS3 SH3BP5L ASF1B RMP64 LRP1B TM9SF3 CCNA1 FKBP2 BBS10 N4BP2 JSRP1 PDHA2 QSER1 SLX4IP CCL5 MBTD1 EAF1
GTPBP2 MAD2L1BP CD48 CHEK2 CUTA SLC6A1 FBXO8 PCDHGA6 WDR5B COX5B TCEAL2 EIF3K MAP4K1 FRS3 TOMM6 AP1S2 BORA MZT1 ALKBH1 SLIRP POLR1B DIDO1 DRAM2 STX5 SETDB1
FBXW11 UQCRFS1 NIFK SH3BGRL NCOA3 DLL1 MTMR2 IGHMBP2 MRPL21 MRPL24 SERPINA9 SKAP1 ERGIC2 EFNA5 TARS1 ELOF1 SLIT3 HEXA AGMO MPZ R3HCC1L HMSD PIK3R4 HPR GMFB
POU2AF2 AVL9 TRNT1 IL5RA KCNMB3 KRTAP13-4 CCDC32 FAAP100 CNOT10 GXYLT1 ARSK SKIC3 ZNF426 CCNB1IP1 TAF2 RAD52 TEC EDNRB TMTC2 ABCF3 BROX WAS SRSF5 TTBK2 PRORP
TRAPPC14 NKTR STIL COPE ZNF547 PTK2B CC2D2A NUP50 ASB15 ZNF195 FAM76A PTX4 FPGT-TNNI3K APEX2 APMAP SAXO1 RRAGA GPSM2 TDRD6 GRAMD1A GYPE PCDHA10 RRH WDR36 USP53
SDR39U1 CFC1 UTP14A PCNX4 IER5 GEMIN8 IPPK NADSYN1 DHCR7 RIOK3 DLC1 ABCB11 HTRA2 PRR23D2 RNASEH2A SH2D2A ITM2C CPNE1 GIMAP2 ARMCX5-GPRASP2 GLIS3 GLRA1 NXT1 ACSL4 ZFYVE27
SOX30 OR51M1 WDR24 KRT3 ZBTB8B VWDE EIF5AL1 POF1B KRTAP5-11 PCP4 NUP88 PLEKHA3 RRP15 OR13C3 IL37 MUS81 REXO2 VTI1A ACTR1B CFI HMMR NUDCD2 GIMAP1 GIMAP1-GIMAP5 OR52H1
TRIM26 PCDHB10 TCP11L2 ZRANB2 TPGS1 ZNF266 CALHM5 CXCL13 VN1R2 PAQR8 SERPINB11 EFHC1 UBE2D2 FAM47C CDH19 FBF1 CALR3 SSU72 IL17F NR0B1 ZNF480 CCT4 OR5T3 YY1 CACNA1C
DOK1 GRPEL1 FMR1NB SHOX THAP10 NIF3L1 ZNF564 MB21D2 BUD31 ZFP69B OGFOD2 HSPBP1 DHPS TP53 TECPR2 CINP GTF2IRD2B CDC45 DGKA DDOST SSR2 ATP5ME ADAP2 TEFM TFB1M
ARID2 STK36 RNF25 LPXN KLRG1 MDH2 FAF1 SYN3 NBPF20 NBPF15 TMEM258 FEN1 GTF2H2 TRIM16 SHC1 HIF1AN ZNF782 STYXL1 EHHADH SNW1 NELFE KLRC1 TAF1D MED17 ZNF229
RPS14 TIMM23 TIMM23B PIK3C3 RPL22L1 DHX38 PPP1R15B COPS3 PTPN12 PTPN22 FOXRED1 SRPRA NXT2 PSME2 PRKD3 STK24 TASP1 NHLRC1 PXMP2 ACVR2A ZNF99 CFAP298 CFAP298-TCP10L IL5 COPG1
ZNF780A ADPRM ATP9B EIF2S3 ARHGAP31 RPL30 EIF5B TNPO3 BIRC6 RNF103-CHMP3 LACC1 OXLD1 CCDC137 SDHAF2 HOXA7 ANP32E MORN1 H2BC12 TMEM38A ANKRD35 ZNF12 INTS6 CMTM1 RMI1 ZBED8L
CHST2 FBXO38 CEP95 TMEM203 KAT7 GCC2 ANLN ATP2B4 NDUFA2 LRP10 SNAPC5 TGDS NRL CD3D SNX14 KRR1 SPATA24 P3H1 PYCR2 HORMAD1 COMMD8 MRPL40 THOC2 SLC35H1 CNOT1
SS18 ASB12 CIBAR1 KLC3 TMED3 CAMK2B ZNF175 GSTA4 CNKSR1 LIPT2-AS1 ZNF160 KTI12 DCTN5 PALB2 ZC3H7A CD200R1 ANKRD31 PRKAG3 SPNS1 CSNK1G1 LMNB2 MTMR9 BAG6 FKBP1A LRRTM3
PAFAH1B2 WASHC5 SCFD2 KRT26 INKA2 CYB5R4 CAPZA1 BLOC1S1 NDUFA9 AKAP3 OR6C70 SEC61G EIF2S2 RNF7 GGA1 NID1 DCPS NDUFA12 DET1 ACOT9 GTF3C3 PPARG STK31 ARHGEF3 HMGXB3
ARIH2 NBDY URM1 MAST4 ZNF579 NGRN WDR82 TADA3 LRRIQ4 POLD1 ING3 FAF2 PCDHGA4 LRIF1 PCDHA4 CD248 PLEKHH2 THEMIS RAD17 TEX10 GET3 PACSIN2 ULK3 WDR89 DNPEP
PLXNB1 CHPF OSGEPL1 TMEM186 RGL4 TAF1A ACP6 RPL27 SOWAHC LYPD4 ARHGAP11B ARHGAP11A-SCG5 COA6 XRCC6 FABP7 FYCO1 PGM1 DLG1 ZNF550 HCAR2 PSME3 AKT2 ZNF829 ZNF568 LAMP5
ZNF2 ZSCAN10 CENATAC TAF15 FBP1 ARMCX6 PWWP3B PHLDA1 CNPY2 ATP7A PGK1 ZNF256 TLX3 DCAF1 NAGK SLPI FLOT2 TBCB DYNLT5 NUDCD1 DHX8 SLC22A15 DEFB125 TRIP10 CREB3L4
PTGS2 RPS15A PHLDA2 YTHDF3 ZC3H4 TAF10 PUDP RPL37 NUP107 ARMC12 ACAA2 SFT2D1 PHF23 CHMP1B ERH WAPL CUEDC2 PANK3 SCAMP3 ANKRD30B LDHB HPS5 SSMEM1 MTO1 CGAS
ZCWPW2 SRP14 REC114 GZF1 MCM7 PODNL1 STAT3 CHERP FER NFASC SLC25A21 AK1 TVP23B TATDN1 CSNK1G2 RALA FBRSL1 LAPTM4B PCDH17 RAB44 BFSP1 DSTN NPPC C4BPA PEX5L
CCDC125 GLI4 KIAA0825 DNTTIP2 STEEP1 ENPP7 EFCAB5 TSPAN32 POLG2 LYSMD1 MRPL1 ARHGAP4 DHX33 SVOPL CDK13 UBL4A PFN2 PCYT1A CD109 LTV1 DCAF12 CRY1 FZD5 DUSP29 ADA
TMEM69 GPRC5D TIRAP TMC6 LALBA DEFB115 TCF23 TP53RK OSBP PLAA PRICKLE4 PLA1A MCOLN2 GATAD1 WDR45B EIPR1 MMGT1 SLC9A7 MRPS33 ADAM15 PLA2G10 ZNF879 PIGO GFM2 GDF15
CABYR RPS12 BMPR2 TIMM13 TNFSF9 ZNF674 SLC39A3 ETS2 SELENOP RAI1 ASB6 HOMEZ RFWD3 XCL1 TMC1 ROBO3 KLHL20 SRSF4 RBMXL2 ARHGAP12 CCDC28A E2F4 EMC1 SLC34A1 RBMY1F
RBMY1E RBMY1D ZNF235 ZNF124 TMED10 CCPG1 PIERCE2 HIKESHI RORA TAF11L7 PARS2 ENOX2 MYO10 GSK3B TPO CHMP2A SIKE1 ARFGAP3 STIM1 SARS2 PMPCA ENTR1 SMG5 MCRIP1 REEP3
SSX3 KANSL1 CT45A8 ARL4A ZKSCAN2 RND3 ANKHD1 PSPC1 TCEANC PTGES2 ANGPTL6 AHCYL1 ZNF541 NTAQ1 RFXAP TFAM EEF2K HAS3 UQCR11 PTCD1 ATP5MF ATP5MF-PTCD1 PDE6D HEMK2 VCF1
ZNF484 BEX2 RAB5C PCDHA12 ZNF44 AGXT ZMPSTE24 CCDC150 TMEM138 RPL3L CCN4 RAB5A EFHB TIGAR CCDC148 PKP4 SOX14 PSPN NCBP1 TSTD2 SLC1A5 TAFA2 KDM4F GTF3C5 SDHC
DPEP2 DDX55 SLC35A3 CSNK2A2 NUDT6 SLC25A40 RAPGEF5 CTAGE15 ZNF749 ANKRD44 KCNH8 ACSS2 PDE4D H2BC18 ETV1 FASN CUEDC1 VANGL1 RHOXF1 CAMSAP2 COG5 TRAPPC4 RPS25 PDE8B RAB35
PYGO2 SNRPA LCA5L OR2L13 KRABD1 DHRS4 OBP2B MOGAT2 FEM1C LRRC66 CHI3L2 TTI1 RPRD1B SLC27A6 LRIT2 PRCC TMEM45B POU4F1 GRWD1 MS4A4A PTPRA PYM1 PTER DIS3 RPL41
ACAD8 PSCA DYNLRB2 LIF PDE10A HMBOX1 INTS9 BORCS5 OR12D2 PRPH2 APOM PPP1CB ZNF121 AWAT2 ZP2 ITPR1 BMP4 ARV1 ZNF83 COL21A1 LEMD2 TMEM223 ATAD2 GOLGA3 SLC18B1
RHOD DAO BLZF1 CDK8 CLTRN FCRL1 FLOT1 LRRIQ3 FPGT ARL9 RCOR1 UTP18 MSRB2 TMEM42 BATF TERB1 RPS6 PLSCR1 ZNF705G LRRC45 GLCCI1 H3-3A SNRPD3 GUCD1 RIPOR2
HOOK2 TMEM11 ZBTB35 ZNF136 GRIK5 OR5M3 MAP3K13 ZWILCH AP3B2 HOMER2 RAMAC PGM2L1 SF3A2 NEMP2 MUSK USP40 XPOT PRELID1 RAB24 LTO1 ALDH9A1 SLC1A3 CLCNKA GALNT15 IGBP1
UBR1 ZNF791 USP21 RPL11 ATP6V1B1 STAMBPL1 ZNF708 NKX2-2 TMEM208 ISLR2 AKR1D1 AARS2 MGMT CENPF ENTHD1 ATOH1 RAB29 VCPIP1 VAMP4 GLRA3 PFKM EFNA4 EFNA4-EFNA3 PHF1 ZNF880
SRPK3 PTK2 ANKRD49 MRE11 AKT3 CCDC15 CSAG2 TRIB1 HEATR1 CPLX4 LDLR FAM228B SF3B6 CCDC182 TGFBRAP1 CWC22 TGFA CRAMP1 NLRP3 STK38 TBX20 OR52A1 COL12A1 JAK3 GPX1
ZPBP2 KCND2 BTN2A2 LRRC2 MSX1 C5 RBM22 SARNP ORMDL2 DUSP11 SDE2 FOSL2 PPM1K ASB1 RMC1 CDH4 DDHD1 ACIN1 ZNF878 SALL1 SPMIP1 PEF1 FTCDNL1 ZNF496 SART3
ENSA PYGO1 F9 PDCD6 TMEM123 FAM3A ELMO3 TERB2 DLAT PHOSPHO2 KLHL23 CFAP210 SLC25A2 ZNF735 SHISAL2B OBI1 IRAG1 CPSF4 PCDHA6 PLPPR4 LAMTOR5 MTIF3 C1QBP FCGR3B ZNF717
SH3GL3 RNF168 SEMA7A OXR1 ALDH4A1 TAS2R20 ZCCHC9 PAK1IP1 CD163 ZNF205 MFF MALSU1 ZBTB45 OR8A1 PAX3 OR2C3 SAYSD1 KRT222 ZBTB9 SYT4 PLA2G12B CTCFL SNAI3 SMIM9 ZNF724
HTR3C OR9H1 TBL1XR1 ESF1 LSM10 SLC20A2 LECT2 E2F8 ETNK1 CFHR3 STEAP1B RPP38 IFT81 HPCA RIPK2 CALHM3 SLC38A2 OR52B4 SETD9 RPL7L1 RD3L CYP4X1 PAX4 KRTAP20-1 PM20D2
HDHD2 GLDC PGGT1B BLOC1S4 MSH3 DHFR PLEKHO1 CCNT1 ENTPD5 BBOF1 NUP62CL DNAAF6 SYT12 XRCC1 NPFFR2 CDKL3 SLC25A53 BBIP1 EVI2B SERPINB10 RAD51B WDR1 PCDHGB7 NOX1 IL2RA
HPGDS IL20RB CEP44 SPATA3 GRXCR2 UPK1B NOX3 CEPT1 LBHD1 SLC24A1 INTS14 SPINT1 PDSS2 CORIN KCNH5 WDR83OS UHMK1 PCLO GNB5 PMEPA1 GPRIN1 ICE1 MZT2B ZSCAN30 OR8G1
OR5J2 FAM90A10 FAM90A19 ZKSCAN5 CEP41 COMMD6 VCF2 TUB RNF20 CP TSC22D2 DBF4B UFM1 GSPT2 TNIK HTR4 BAG4 LSM1 MRPS35 RSBN1 NANOS1 CSMD3 CABLES1 OR6S1 KRABD5
PLRG1 SMC4 PRPF38B CDK16 TUSC3 PELI2 TJP2 PTPN9 COQ10B TCEANC2 HS3ST4 YTHDC1 SFTA2 ZNF513 ZNF419 CFAP95 KCMF1 NIPAL4 AFF1 TDRD3 FIP1L1 DNAL1 MYH7B PRNP CELF2
CREB3L2 ST6GALNAC5 KLRK1 PSENEN RPS4Y2 VPS41 GTSF1 SERPINA2 JPH3 HDDC2 ERC2 BMP2 KRTAP6-2 ZSCAN18 TAF13 GYPB ENOPH1 RCHY1 RAB30 WSCD2 BRDT MS4A18 OR5B17 STPG2 VRTN
ABCD4 CD1E ARPP19 EMC9 BUB1B-PAK6 CSF3R PCDHA2 SNX24 CLEC1B OR2M7 LCMT2 MMP1 ANO10 CLEC7A WDR35 RDM1 LCK SH3RF2 BUB3 PLEKHG1 GPATCH2 TMEM196 PACC1 WDR11 PCDHGA5
CAPN10 NLRP4 IL23A LCE3C ZNF35 CLIP4 TRDN ZNF844 KRT12 NFE2L3 SLC39A10 TMEM175 TRIM35 NELL2 MAP3K4 IREB2 BNC1 PIGA RIMKLB PKN1 ARMCX3 PCDHGB1 NTPCR KLF11 SGCB
SV2A EMX1 ADPGK SUOX LRP3 ACTR3 DMWD LEKR1 PRR12 PTPRC SSR3 CPXM2 ACBD5 ANGEL2 BRMS1L EVA1A CLEC3A OR1L1 PAPOLA GFY NPBWR1 TAS2R40 ADGRF1 COBLL1 ZNF610
NCAPH CAPN6 MAPRE2 GPC6 CCDC169 CCNB3 CCDC169-SOHLH2 ACOT13 TDP2 ZNF510 TRERF1 TPT1 PRRG4 DYNLRB1 SCN8A TBXT TSNARE1 CTNNB1 SLC35F6 CENPA SLC25A38 TAGAP HASPIN ARRDC4 TAS2R10
IL31 DHX36 AGTPBP1 RNASE11 RHEX TNFAIP3 TLR4 MMP26 BRD3OS ILKAP CCND2 DGUOK RHOQ ARL6 FUT4 PIWIL4 ZNF138 ZNF669 TIPRL OR13C9 POC1A OR1L3 OR1F1 IFNA10 ZNF775
PSMC5 ADCY5 TAS1R1 BTG2 NOTCH2 NAALADL2 SPACA5B TRAK2 PPIH PITPNM2 IL9 MORF4L2 TRO DORIP1 ACTR2 TNPO1 OR5M9 ZNF528 HPS6 TTC33 CCL28 TBCE COA1 HJV SLC35F5
GRK3 ENG CFAP206 COMMD1 MRPS31 TNRC6B TLK1 CENPC SLC5A2 SMAD4 MYH1 ZIC1 FOXP1 LSM8 CAMTA1 ZNF286A ABCB6 ERC1 TRAF1 ESRP2 ALPK3 EIF3M LRRC72 RPS6KC1 PCDHGC3
OR11H12 UNC5B H2AC7 CCR8 DDX18 SPIRE2 KRTAP13-2 GHRL CHCHD10 GARIN6 ABCB7 UPRT

Link: https://ncbi.nlm.nih.gov/gene/2116
